Organism: Homo sapiens
Source: miEAA, NPInter mature

microRNAs (38):
- hsa-miR-1275
- hsa-miR-128-3p
- hsa-miR-1324
- hsa-miR-151a-3p
- hsa-miR-186-3p
- hsa-miR-194-5p
- hsa-miR-2113
- hsa-miR-216a-3p
- hsa-miR-27a-3p
- hsa-miR-27b-3p
- hsa-miR-28-3p
- hsa-miR-302a-3p
- hsa-miR-302b-3p
- hsa-miR-302c-3p
- hsa-miR-302d-3p
- hsa-miR-302e
- hsa-miR-3119
- hsa-miR-3139
- hsa-miR-3144-3p
- hsa-miR-335-3p
- hsa-miR-3681-3p
- hsa-miR-372-3p
- hsa-miR-373-3p
- hsa-miR-380-3p
- hsa-miR-4261
- hsa-miR-452-3p
- hsa-miR-512-3p
- hsa-miR-520a-3p
- hsa-miR-520b-3p
- hsa-miR-520c-3p
- hsa-miR-520d-3p
- hsa-miR-520e-3p
- hsa-miR-563
- hsa-miR-573
- hsa-miR-625-3p
- hsa-miR-645
- hsa-miR-708-3p
- hsa-miR-802

microRNA set: LPPR5
